GO term: polyamine transmembrane transport
Species: Xenopus tropicalis
Database: Gene Ontology annotations
Description: The process in which a polyamine macromolecule is transported across a membrane.
Identifier: GO:1902047
Parent terms: is a polyamine transport; is a transmembrane transport
Aspect: biological process
Evidence codes: IBA biological aspect of ancestor

Genes annotated directly: involved in, IBA (9):
atp13a2 atp13a3 atp13a4 atp13a5 atp13a5l atp13a5l.2 atp13al LOC100494846 LOC116406486
